Organism: Drosophila melanogaster
Source: FlyEnrichr library GO Biological Process GeneRIF Predicted zscore
Set type: genes predicted for the term from their co-expression with genes already linked to it

Genes (48):
Act5C, ato, B-H1, bowl, br, Cad99C, Chro, ci, Cirl, CtBP, dlp, ec, ed, emc, exd, Fas3, fj, ft, Gli, glo, hbs, heph, ihog, Inx2, jing,
jumu, kkv, Lam, N, Nrx-IV, pk, PlexB, pod1, pon, Psi, psq, pzg, rump, sdk, Sema2b, shg, sinu, so, stan, Tollo, trn, Wnt5, XNP

Gene list: negative regulation of neurogenesis (GO:0050768)
